# Wilson disease ORPHA:905

Organism: Homo sapiens
Source: Enrichr library Orphanet Augmented 2021
Set type: genes associated with a disease
Resource: http://www.orphadata.org/

Genes (101):
C2orf72, LCA5, MYO5B, MTSS2, UNC13B, MAGI3, CTTN, PRKAA2, NCKAP1, ENAH, AGAP1, ASAP3, EPB41L1, MMP15, LGR4, ZNRF3, PARD3B, ARVCF, PARD3, MATCAP2, LRP4, MYH10, PLEKHH1, FAT1, OBSL1,
ACACA, RBFOX2, ARHGEF12, DLG5, TEAD1, SYT7, TCAF1, SEMA4G, CADPS2, TSPAN6, KIAA1549, ADCY6, CTAGE3P, FRAS1, MAGI1, PTK2, SHROOM3, PTPRF, KCTD3, BEND7, PTPRU, ADGRA3, PLXNB1, CRACD, PTPN21,
RHPN2, LRP5, SPTBN2, MPDZ, CMTM4, SLC22A23, FGFR3, DDAH1, ATP9A, WNK2, PKP4, MID1, FNBP1L, FZD5, ASAP2, DAB2IP, FARP1, SLC7A2, BCAR1, RAP1GAP, SH3D19, NOS1AP, ITSN1, ATP7B, FZD4,
TMEM98, ARHGAP39, EPB41L5, OCRL, CDC42BPA, CTNND1, NHSL3, SHROOM2, LIFR, PLEKHA6, COBL, LRP11, C1orf226, AADAT, ALS2, TOM1L1, LRP6, ARHGEF16, AFDN, PPM1H, EPB41L4B, YAP1, COL4A5, TJP1, TANC1,
ZFYVE9
